# striated muscle myosin thick filament

Organism: Homo sapiens
Source: Gene Ontology annotations
Aspect: cellular component
Evidence codes: IDA direct assay; IEA electronic annotation; ISS sequence or structural similarity; TAS traceable author statement

Bipolar filaments formed of polymers of a muscle-specific myosin II isoform, found in the middle of sarcomeres in myofibrils.

Genes annotated directly (3):
- MYOM1 (myomesin 1): located in, TAS PMID:6537951
- TRIM32 (tripartite motif containing 32): colocalizes with, ISS | located in, IEA
- MYBPC3 (myosin binding protein C3): located in, IDA PMID:10024460; ISS

Identifier: GO:0005863
Parent terms: is a myosin filament; is a myofilament; part of sarcomere
